Therapeutic Target Database, literature-reported target

Drugs by highest clinical status
Investigative: GPCR39 pepducins (modulator); PMID24900608C1 (agonist); PMID25313322C15 (agonist)

Function: Zn(2+) acts as a agonist. Thisreceptor mediates its action by association with G proteins that activate a phosphatidylinositol-calcium second messenger system. Its effect is mediated mainly through G(q)-alpha and G(12)/G(13) proteins. Involved in regulation of body weight, gastrointestinal mobility, hormone secretion and cell death.
Class: GPCR rhodopsin
Synonyms: Gprotein coupled receptor 39; GPR39
Gene: GPR39
Target: G-protein coupled receptor 39 (GPR39)
